Gene list: MP_ABNORMAL_SUSCEPTIBILITY_TO_ATHEROSCLEROSIS
Species: Mus musculus
Database: MSigDB 2026.2.Mm, Mammalian Phenotype Ontology
Description: a change in the likelihood that an organism will develop thickening and loss of elasticity of arterial walls, involving lipid deposition and thickening of intimal layers within arteries
Exact source: MP:0005340

Members (20):
Apoe, Carmn, Csf1, Dennd5b, Hps1, Hps4, Hps5, Igfbp6, Klf15, Ldlr, Olr1, Pla2g15, Pon1, Pon2, Pon3, Rora, Scarb1, Shc1, Spp1, Tnfsf4
